cellular response to growth factor stimulus
Drosophila melanogaster, Gene Ontology annotations

Any process that results in a change in state or activity of a cell (in terms of movement, secretion, enzyme production, gene expression, etc.) as a result of a growth factor stimulus.

Identifier: GO:0071363
Parent terms: is a response to growth factor; is a cellular response to endogenous stimulus
Child terms with annotated genes: neurotrophin signaling pathway (5); cellular response to fibroblast growth factor stimulus (25); cellular response to epidermal growth factor stimulus (2); cellular response to transforming growth factor beta stimulus (2); cellular response to BMP stimulus (11); cellular response to nerve growth factor stimulus (1)
Aspect: biological process
Evidence codes: IBA biological aspect of ancestor; IEA electronic annotation

Genes annotated directly (1):
- shn (schnurri): involved in, IEA

Genes annotated directly: involved in, IBA (4):
wit, tkv, sax, babo

Further genes annotated to more specific terms (40):
Ack aop Arms bnl btl CG13398 cnk csw dpp drk Dsor1 gbb grh gro htl kek6 ksr lwr Mad mav Med pbl pnt PRAS40 put
pyr Raf Ras85D rl scw sfl sgl Shc Sos stumps Sumo ths Toll-6 Toll-7 Zpr1
